Organism: Mus musculus
Source: miEAA, GO Annotations indirect mature

microRNAs (40):
- mmu-miR-34b-5p
- mmu-miR-340-5p
- mmu-miR-181a-5p
- mmu-miR-1960
- mmu-miR-1195
- mmu-miR-136-5p
- mmu-miR-452-3p
- mmu-miR-203-3p
- mmu-miR-466o-3p
- mmu-miR-3106-5p
- mmu-miR-362-3p
- mmu-miR-23a-3p
- mmu-miR-466i-3p
- mmu-miR-5104
- mmu-miR-669n
- mmu-miR-190a-5p
- mmu-miR-1199-5p
- mmu-miR-297a-5p
- mmu-miR-17-5p
- mmu-miR-466f-3p
- mmu-miR-132-3p
- mmu-miR-1894-5p
- mmu-miR-1954
- mmu-miR-129-5p
- mmu-miR-218-5p
- mmu-miR-124-3p
- mmu-miR-212-3p
- mmu-miR-466m-3p
- mmu-miR-3089-5p
- mmu-miR-223-3p
- mmu-let-7b-5p
- mmu-miR-329-3p
- mmu-miR-346-5p
- mmu-miR-384-3p
- mmu-miR-302c-3p
- mmu-miR-590-3p
- mmu-miR-29b-3p
- mmu-miR-24-3p
- mmu-miR-873a-5p
- mmu-miR-546

microRNA set: K63-linked deubiquitinase activity (GO:0061578)
